# AC1NWARA

Organism: Homo sapiens
Source: DSigDB
Evidence: PubChem bioassay activity

Targets (2):
- TDP1 (tyrosyl-DNA phosphodiesterase 1): Potency 18.3564 uM
- NLRP3 (NLR family pyrin domain containing 3)
